epidermis cornified layer
Mus musculus, Alliance of Genome Resources curated wild-type expression

Identifier: EMAPA:32787
Parent terms: part of epidermis
Child terms with annotated genes: hyponychium (1)
Aspect: anatomical structure

Genes expressed here (19):
- Calm4 (calmodulin 4): (TS27, immunohistochemistry) PMID:12970338
- Casp14 (caspase 14): (TS27, immunohistochemistry) PMID:16316411; (TS26, immunohistochemistry) PMID:16316411
- Ezh2 (enhancer of zeste 2 polycomb repressive complex 2 subunit): (TS26, immunohistochemistry) PMID:19303854
- Flg (filaggrin): (TS27, immunohistochemistry) PMID:16316411; (TS27, immunohistochemistry) PMID:11572870; 4 more
- Gba1 (glucosylceramidase beta 1): (TS26, immunohistochemistry) PMID:24293640
- Gjb5 (gap junction protein, beta 5): (TS28, knock-in reporter) PMID:17961533
- Hoxd11 (homeobox D11): (TS26, RNA in situ) PMID:7779685
- Hoxd9 (homeobox D9): (TS26, RNA in situ) PMID:7779685
- Hrnr (hornerin): (TS27, immunohistochemistry) PMID:11572870
- Ivl (involucrin): (TS26, immunohistochemistry) PMID:27864691
- Loricrin (loricrin cornified envelope precursor protein): (TS27, immunohistochemistry) PMID:12485431; (TS28, immunohistochemistry) PMID:35247391; 1 more
- Megf9 (multiple EGF-like-domains 9): (TS27, immunohistochemistry) PMID:16981854
- Sbsn (suprabasin): (TS27, immunohistochemistry) PMID:32884021
- Sprr1a (small proline-rich protein 1A): (TS27, immunohistochemistry) PMID:31410202
- Sprr1b (small proline-rich protein 1B): (TS27, immunohistochemistry) PMID:31410202
- Sprr2d (small proline-rich protein 2D): (TS27, immunohistochemistry) PMID:31410202
- Sprr2g (small proline-rich protein 2G): (TS27, immunohistochemistry) PMID:31410202
- Tff3 (trefoil factor 3, intestinal): (TS26, immunohistochemistry) PMID:28485250
- Tgm1 (transglutaminase 1, K polypeptide): (TS26, immunohistochemistry) PMID:23896968

Further genes annotated to more specific terms (1):
- Krt5 (keratin 5)
